Organism: Mus musculus
Source: MSigDB 2026.2.Mm, GO molecular function

Members (6):
- Coil (coilin)
- Isg20 (interferon-stimulated protein)
- Lsm2 (LSM2 homolog, U6 small nuclear RNA and mRNA degradation associated)
- Ro60 (Ro60, Y RNA binding protein)
- Sf3b3 (splicing factor 3b, subunit 3)
- Snrpa1 (small nuclear ribonucleoprotein polypeptide A')

Set: GOMF_U2_SNRNA_BINDING
U2 snRNA binding
Exact source: GO:0030620
